Relations of Homo sapiens HGF in MSigDB transcription factor motif sets, through Pathway Commons

HGF has its expression controlled by ETS2; IRF1; NF1; REL; TCF3; ZBTB18; ZEB1; ZHX2.